Set: GOBP_TRNA_WOBBLE_BASE_MODIFICATION
Species: Homo sapiens
Database: MSigDB 2026.2.Hs, GO biological process
Description: tRNA wobble base modification
Exact source: GO:0002097

Members (31):
- DPH3 (diphthamide biosynthesis 3)
- ALKBH1 (alkB homolog 1, histone H2A dioxygenase)
- TRMU (tRNA mitochondrial 2-thiouridylase)
- KTI12 (KTI12 chromatin associated homolog)
- MTO1 (mitochondrial tRNA translation optimization 1)
- CTU1 (cytosolic thiouridylase subunit 1)
- ADAT3 (adenosine deaminase tRNA specific 3)
- URM1 (ubiquitin related modifier 1)
- QTMAN (queuosine-tRNA mannosyltransferase)
- MPST (mercaptopyruvate sulfurtransferase)
- ELP2 (elongator acetyltransferase complex subunit 2)
- MOCS3 (molybdenum cofactor synthesis 3)
- QTRT2 (queuine tRNA-ribosyltransferase accessory subunit 2)
- ALKBH8 (alkB homolog 8, tRNA methyltransferase)
- ELP4 (elongator acetyltransferase complex subunit 4)
- NAT10 (N-acetyltransferase 10)
- ADAT2 (adenosine deaminase tRNA specific 2)
- TRMT9B (tRNA methyltransferase 9B (putative))
- QTGAL (queuosine-tRNA galactosyltransferase)
- ELP1 (elongator acetyltransferase complex subunit 1)
- NSUN3 (NOP2/Sun RNA methyltransferase 3)
- NSUN2 (NOP2/Sun RNA methyltransferase 2)
- SLC35F2 (solute carrier family 35 member F2)
- ELP3 (elongator acetyltransferase complex subunit 3)
- ELP6 (elongator acetyltransferase complex subunit 6)
- QTRT1 (queuine tRNA-ribosyltransferase catalytic subunit 1)
- CTU2 (cytosolic thiouridylase subunit 2)
- ELP5 (elongator acetyltransferase complex subunit 5)
- TRMT112 (tRNA methyltransferase activator subunit 11-2)
- QNG1 (Q-nucleotide N-glycosylase 1)
- GTPBP3 (GTP binding protein 3, mitochondrial)
